# Echovirus E32 VP4

Organism: Homo sapiens
Source: Enrichr library Virus-Host PPI P-HIPSTer 2020
Set type: human proteins that interact, or are predicted to interact, with a virus or viral protein
Resource: http://phipster.org/

Genes (13):
SRC, EGFR, RAD23B, CMAS, NMT1, STAT1, UBC, EIF2AK2, UBD, B2M, STAT3, ATM, GRB2
